Celecoxib Action Pathway
Homo sapiens, SMPDB, Enrichment Map gene sets

Identifier: SMP0000096

Genes (35):
CYP2E1 PTGS1 ALOX15B CYP4A11 CYP2J2 GPX1 CYP2U1 PRXL2B CYP4F3 PTGDS PTGS2 EPHX2 LTA4H CYP2B6 ALOX12B CYP2C8 LTC4S PLA2G4B CYP3A4 TBXAS1 CYP2C9 CBR1 PTGES UGT1A10 ADH1B
ALOX15 CYP2D6 PTGIS ADH1A CYP4F2 GGT1 ALOX12 ALOX5 CYP4F8 AKR1C3
